GO term: regulation of locomotion
Species: Macaca mulatta
Database: Gene Ontology annotations
Description: Any process that modulates the frequency, rate or extent of locomotion of a cell or organism.
Identifier: GO:0040012
Parent terms: is a regulation of biological process
Regulates: regulates locomotion
Child terms with annotated genes: negative regulation of locomotion (195); positive regulation of locomotion (431); regulation of chemotaxis (138); regulation of cell motility (730)
Aspect: biological process
Further genes annotated only to more specific terms: 749
Evidence codes: IEA electronic annotation

Genes annotated directly: involved in, IEA (5):
CHRM1 CHRM4 FBXO7 HTR1D LRRK2
